Organism: Homo sapiens
Source: Enrichr library Orphanet Augmented 2021
Set type: genes associated with a disease
Resource: http://www.orphadata.org/

Genes (102):
- FOSL2 (FOS like 2, AP-1 transcription factor subunit)
- LACC1 (laccase domain multifunctional purine nucleosidase 1)
- TDRD7 (tudor domain containing 7)
- OPTN (optineurin)
- SDCBP (syndecan binding protein)
- GBP3 (guanylate binding protein 3)
- TRAK2 (trafficking kinesin protein 2)
- PRNP (prion protein (Kanno blood group))
- SLC9A6 (solute carrier family 9 member A6)
- SYNJ1 (synaptojanin 1)
- RNF19A (ring finger protein 19A, RBR E3 ubiquitin protein ligase)
- CTSO (cathepsin O)
- RPS6KA3 (ribosomal protein S6 kinase A3)
- ZNF25 (zinc finger protein 25)
- MBNL2 (muscleblind like splicing regulator 2)
- NEK7 (NIMA related kinase 7)
- UBL3 (ubiquitin like 3)
- ZNF41 (zinc finger protein 41)
- ACBD5 (acyl-CoA binding domain containing 5)
- FHIP2A (FHF complex subunit HOOK interacting protein 2A)
- PNPLA8 (patatin like domain 8, phospholipase A2)
- RNF6 (ring finger protein 6)
- STAM2 (signal transducing adaptor molecule 2)
- CD44 (CD44 molecule (IN blood group))
- TBC1D23 (TBC1 domain family member 23)
- LAMP2 (lysosome associated membrane protein 2)
- UBAP1 (ubiquitin associated protein 1)
- IDS (iduronate 2-sulfatase)
- AHR (aryl hydrocarbon receptor)
- SERINC1 (serine incorporator 1)
- LMBRD1 (LMBR1 domain containing 1)
- ITM2B (integral membrane protein 2B)
- SBDS (SBDS ribosome maturation factor)
- TAB2 (TGF-beta activated kinase 1 (MAP3K7) binding protein 2)
- SERINC3 (serine incorporator 3)
- RRAGA (Ras related GTP binding A)
- IL6ST (interleukin 6 cytokine family signal transducer)
- MTMR6 (myotubularin related protein 6)
- MID2 (midline 2)
- RAB6A (RAB6A, member RAS oncogene family)
- DPYD (dihydropyrimidine dehydrogenase)
- PDP1 (pyruvate dehydrogenase phosphatase catalytic subunit 1)
- ARL2BP (ARF like GTPase 2 binding protein)
- GBP1 (guanylate binding protein 1)
- TANK (TRAF family member associated NFKB activator)
- CSGALNACT1 (chondroitin sulfate N-acetylgalactosaminyltransferase 1)
- HNRNPH2 (heterogeneous nuclear ribonucleoprotein H2)
- ACVR1 (activin A receptor type 1)
- TMEM9B (TMEM9 domain family member B)
- RNF13 (ring finger protein 13)
- SERPINB8 (serpin family B member 8)
- WDR47 (WD repeat domain 47)
- SEC24B (SEC24 homolog B, COPII component)
- CSGALNACT2 (chondroitin sulfate N-acetylgalactosaminyltransferase 2)
- TOR1AIP1 (torsin 1A interacting protein 1)
- RAB5A (RAB5A, member RAS oncogene family)
- PJA2 (praja ring finger ubiquitin ligase 2)
- ELMO2 (engulfment and cell motility 2)
- ABI1 (abl interactor 1)
- NT5E (5'-nucleotidase ecto)
- PCGF5 (polycomb group ring finger 5)
- ARL8B (ARF like GTPase 8B)
- GOLGA5 (golgin A5)
- UBQLN2 (ubiquilin 2)
- PICALM (phosphatidylinositol binding clathrin assembly protein)
- LRRC37A16P (leucine rich repeat containing 37 member A16, pseudogene)
- NDFIP1 (Nedd4 family interacting protein 1)
- EFR3A (EFR3 homolog A)
- CREBL2 (cAMP responsive element binding protein like 2)
- HCFC2 (host cell factor C2)
- STX12 (syntaxin 12)
- ATXN1 (ataxin 1)
- KLHL2 (kelch like family member 2)
- BMAL1 (basic helix-loop-helix ARNT like 1)
- CLIP4 (CAP-Gly domain containing linker protein family member 4)
- VAMP7 (vesicle associated membrane protein 7)
- WDR44 (WD repeat domain 44)
- VPS37A (VPS37A subunit of ESCRT-I)
- KAT2B (lysine acetyltransferase 2B)
- SQOR (sulfide quinone oxidoreductase)
- RAB18 (RAB18, member RAS oncogene family)
- NFE2L2 (NFE2 like bZIP transcription factor 2)
- JAZF1 (JAZF zinc finger 1)
- S100A10 (S100 calcium binding protein A10)
- JAK1 (Janus kinase 1)
- VAMP3 (vesicle associated membrane protein 3)
- MTM1 (myotubularin 1)
- ANXA1 (annexin A1)
- FBXL3 (F-box and leucine rich repeat protein 3)
- TGFBR2 (transforming growth factor beta receptor 2)
- CCSER2 (coiled-coil serine rich protein 2)
- ANKMY2 (ankyrin repeat and MYND domain containing 2)
- MMGT1 (membrane magnesium transporter 1)
- IFIT5 (interferon induced protein with tetratricopeptide repeats 5)
- SH3GLB1 (SH3 domain containing GRB2 like, endophilin B1)
- ARL6IP5 (ARF like GTPase 6 interacting protein 5)
- ARFGAP3 (ARF GTPase activating protein 3)
- STXBP3 (syntaxin binding protein 3)
- MAMLD1 (mastermind like domain containing 1)
- EFCAB14 (EF-hand calcium binding domain 14)
- SLAIN2 (SLAIN family member 2)
- CPEB2 (cytoplasmic polyadenylation element binding protein 2)

Set: X-linked myotubular myopathy-abnormal genitalia syndrome ORPHA:456328
